MACROD2-AS1
Homo sapiens, Enrichr library lncHUB lncRNA Co-Expression

Set type: genes whose expression correlates most with the named gene across public RNA-seq samples
Resource: https://amp.pharm.mssm.edu/lnchub/

Genes (100):
SPIN2A, TAS2R50, OR5P2, DEFB108B, BIRC6, GATAD2B, NF1, OR1L4, OR1L6, MBD5, UBN2, NFAT5, RGPD6, SPDYE16, ANKRD26, POTEI, SPDYE5, GCNT7, MYSM1, POU5F2, CDK12, ZNF236, KMT2C, MAK, ZNF587B,
DIP2C-AS1, LENEP, ZBTB37, BRWD1, ZNF814, OR52H1, KCNRG, BLTP1, TAS2R3, ZNF81, ZNF782, PRSS48, SPATA31G1, CDR1, INO80D, HMBOX1, FBXL20, PHC3, ARID2, ZNF460, OR11H12, ZBED6, VPS13B, OR5P3, OR9A2,
CCDC7, ANKRD36, SHPRH, ZBTB20, DNAH14, BAZ2B, ARL13A, ANKRD61, ELK4, TYW5, HAPSTR1, ASH1L, CATSPER2, OR2M5, PROX2, ANKRD36B, GJA9, USF3, ADAM20, ZNF91, OCLM, SPDYE1, TAS2R4, GPR52, KMT2E,
BDP1, SLC9C1, SPDYE2, TNRC6B, GDAP2, ASB14, SPDYE2B, LCOR, PBOV1, OR14A2, ATXN7, HEATR9, ZNF483, OR11H1, ZNF124, NOTCH2NLA, GARIN6, ZNF717, TAS2R13, OR52B6, TAS2R30, ZNF891, TAS2R39, ALMS1, RC3H1
